# Desmoid tumor ORPHA:873

Organism: Homo sapiens
Source: Enrichr library Orphanet Augmented 2021
Set type: genes associated with a disease
Resource: http://www.orphadata.org/

Genes (102):
AFF4, AKAP11, ALMS1, ALS2, ANKIB1, ANKRD17, ANKRD50, APC, ARHGAP12, ARHGAP21, ARHGAP5, ARHGEF12, BIRC6, BLTP1, BMPR2, CAMSAP2, CAND1, CEP170, CHD9, CLASP2, CLOCK, CLTC, CPLANE1, CRYBG3, CSRNP3,
CTNNB1, DICER1, DMXL1, DNAJC13, DOCK7, DOP1A, DST, DYNC1H1, DYNC1LI2, DYNC2H1, EXOC6B, FAM171B, FBXW11, FEM1B, FER, FMNL2, FNDC3A, FRS2, HECTD1, HECTD2, ITGAV, KIDINS220, KIF1B, KIF5B, LRP6,
LRRTM2, LTN1, MACF1, MAGI3, MAP4K3, MATR3, MED13, MIB1, MYO9A, NBEA, NF1, PANK3, PCDHGC4, PGAP1, PIK3C2A, PJA2, PREPL, PSD3, PTPN11, QSER1, RALGAPA1, RANBP2, RASA1, RB1CC1, RIF1,
RLIM, ROCK2, RUFY3, SACS, SECISBP2L, SKIC3, SMAD5, SMARCAD1, SPAG9, TAOK1, TNKS, TP53BP1, TRIM2, TTC3, TULP4, UBE3A, UBR3, USP34, USP46, USP9X, ZBTB41, ZFYVE16, ZMYM4, ZNF112, ZNF638,
ZNF644, ZYG11B
